Organism: Homo sapiens
Source: GenCC gene-disease validity submissions

Genes (1):
- FCN3 (ficolin 3): limited (autosomal recessive, Ambry Genetics); moderate (autosomal recessive, PanelApp Australia) PMID:19535802 PMID:20971976; supportive (autosomal recessive, Orphanet) PMID:19535802

Disease: immunodeficiency due to ficolin3 deficiency
Identifier: MONDO:0013467
